Set: prmt5
Species: Homo sapiens
Database: Harmonizome dataset GeneRIF Biological Term Annotations
Description: protein arginine methyltransferase 5.  (NCBI Entrez Gene Database, 10419)
Set type: biological term
Association: gene-biological term associations from literature-supported statements describing functions of genes
Measurement: association by literature curation

Genes (40):
SUZ12, PRMT7, PRKCD, HIF1A, NR0B2, H4C14, TLE4, JAK2, VCAM1, LSM10, MAPK13, CDK19, CTDP1, ALDOA, RIOK1, RB1, CLNS1A, HOXA9, CAD, TNF, DNMT3A, EIF4E, RBL2, CDK8, PRDM1,
FGF2, CDK4, IWS1, PRMT1, WDR77, LSM11, CUL4A, CRTC2, ST7, SELE, CCND1, PRMT5, ZNF224, H3C14, CUL4B
